immunodeficiency 114
Danio rerio, Alliance of Genome Resources disease annotations

A primary immunodeficiency disease that is characterized by the onset of oral ulcers and recurrent skin and respiratory infections in early infancy and that has material basis in homozygous mutation in the SLC19A1 gene on chromosome 21q22.

Identifier: DOID:0061080
Synonyms: folate-responsive immunodeficiency 114; IMD114
Parent terms: is a autosomal recessive disease; is a primary immunodeficiency disease
Evidence codes: IEA electronic annotation

Associated genes (1):
- slc19a1 (solute carrier family 19 member 1): implicated via orthology, IEA based on SLC19A1 (Hsa)
